# autosomal dominant intellectual developmental disorder 75

Organism: Drosophila melanogaster
Source: Alliance of Genome Resources disease annotations
Evidence codes: IEA electronic annotation

An autosomal dominant intellectual developmental disorder that has material basis in heterozygous mutation in the DHX9 gene on chromosome 1q25.

Associated genes (1):
- mle (maleless): implicated via orthology, IEA based on DHX9 (Hsa)

Identifier: DOID:0061048
Synonyms: DHX9-RELATED DISORDER; MRD75
Parent terms: is a autosomal dominant intellectual developmental disorder
